SRCAP (Snf2 related CREBBP activator protein)
Homo sapiens, ChEA3 tissue library, innate immunity

Content: genes co-expressed with the factor in samples of this tissue

Co-expressed genes (299):
KMT2D, POM121, SPEN, EP400, CIC, RP11-274B21.2, SETD1A, PHF12, PRR12, ATXN2L, HCFC1, RP11-206L10.2, POM121C, BRD4, KMT2B, MTATP6P1, PRRC2A, MED12, RNF44, ARID1A, CICP16, SETD1B, ERF, MT-ND4, MBD6,
RP11-384K6.6, EP300, FAM193A, GTF2IP12, MTND2P28, MT-ND2, DUXAP9, KCTD13, SRRM2, SPDYE16, OR7E94P, FAM157A, NBEAL1, CREBBP, MT-ND1, AL365181.1, POLR2J3, CNOT3, LENG8, GPATCH8, ADGB, RP11-291L22.9, MEF2D, AL589743.1, OLIG2,
MGRN1, AC009065.1, SPDYE5, ZNF384, HNRNPUL1, TRIB1, ISL2, ATXN2, MT-ND5, U2AF2, SPDYE6, HIVEP3, CMTM1, NPIPB5, MPZ, HNRNPA1P68, GATAD2B, PPAN-P2RY11, PRRC2C, SLC12A6, UBAP2L, TRERF1, RAVER1, CPSF7, DDX39B,
TRIM33, ARAP3, GTF2IP20, MBD1, CCDC88C, ZNF609, SAMD10, CICP14, MZF1, ZBTB7A, SRP72, SF3A1, CTC-471F3.5, RBM26, AC141586.5, SF3B4, MT-CO2, GTF2IP13, SAMD4B, PRAME, RP11-259G18.2, FBRSL1, MTND6P4, SRRM1, FBXO46,
MAP2K7, GATAD2A, PROSER3, FOXP4, UBAP2, FBRS, NFIC, TTLL3, BRD2, DOCK5, SEC16A, KLF3P1, SF1, RP11-1007J8.1, LA16C-431H6.6, CHERP, MT-CYB, PBX2, PVRIG2P, PHF8, TAF4, FRY, ZNF587, TCERG1, ZNF621,
KDM5C, MCTP2, CRAMP1, RBM33, WASH5P, RPL32P3, BAG6, CDH24, CFAP58, SYVN1, WIZ, FOSL1P1, RP11-96J15.1, PTX4, SP1, HMGA1, PMS2P3, CCNK, RP3-521E19.3, RNPC3, RP11-299H22.3, PRDM10, CDK12, LARP1, U2SURP,
IGSF10, GS1-184P14.2, ZNF236, BRPF1, NTNG2, CELF1, TRIM66, CBL, GSK3A, SUMO2P17, ZMYND8, LOXHD1, NPIPB11, CHAMP1, AC021876.4, RP11-792A8.1, RAD23A, BMS1P1, SNAPC4, SERTAD4BP, IGF2BP1, DOT1L, FBXL13, FGFRL1, ATP11A,
RALGAPA2, RPL28, PDP2, KHSRP, RP11-619A10.1, MT-ATP6, SZT2, WASF2, RP11-802O23.4, TCF7L2, MT-CO1, PTP4A3, GP6, HNRNPA1P49, SP2, MPV17L, MEN1, MARF1, TAOK3, FCF1P7, ABC13-47488600E17.1, QRICH1, MTCO1P28, CASS4, USP36,
SMIM43, R3HDM1, UBALD1, NTSR1, SLC7A1, RTN4RL2, TGFB1, PPRC1, ZNF213, PER2, SATB2, KMT2C, SUMO2P14, PTPN23, PDPR, UBE2V1, ZNF804A, SFSWAP, CARD8, BICRA, TET3, PTPN7, SLC35E1, KRTAP4-16, CKS1BP3,
HMGXB4, AHDC1, RCOR1, SYF2P2, TSSK4, TSHZ1, MNT, AGAP5, BCORL1, RP11-1259L22.2, CEP85, TNRC18, RP11-59H1.1, USF3, RUSF1, ASXL2, SREBF2, ANKRD17, GBF1, ALG1L13P, SPDYE3, RNF214, ADNP2, BAZ2A, SEMA3F,
PDPK2P, CTB-75G16.1, KDM2A, HUWE1, AC004057.1, ZBED4, LLNLR-304A6.2, RP11-395L14.13, TRRAP, NFAT5, KHDC4, NPIPB3, AC006116.20, CREB3L2, MED1, KMT2E, DBF4B, ELANE, PABIR2, S1PR3, CTD-2369P2.12, PLEKHM1P1, OTUD7B, ANKHD1-EIF4EBP3, CTCF,
RDH13, DUSP7, HNRNPA1P76, PMS2P10, OR7E7P, MYC, ZMIZ2, RWDD4P2, EIF2AK1, POGZ, BPI, SIN3B, MT-ND4L, RP11-274B21.4, DAZAP1, TAF6, TUT7, RP11-677N16.1, CRTC2, ZNF740, PPIP5K1, GIGYF1, HHLA2, CTA-246H3.11
